# autophagosome membrane

Organism: Sus scrofa
Source: Gene Ontology annotations
Aspect: cellular component
Evidence codes: IBA biological aspect of ancestor; IEA electronic annotation

The lipid bilayer surrounding an autophagosome, a double-membrane-bounded vesicle in which endogenous cellular material is sequestered.

Genes annotated directly (1):
- ATG4B (autophagy related 4B cysteine peptidase): is active in, IEA

Genes annotated directly: located in, IEA (27):
- ATG9A (autophagy related 9A)
- ATP13A2 (ATPase cation transporting 13A2)
- ATP6AP2 (ATPase H+ transporting accessory protein 2)
- CALCOCO2 (calcium binding and coiled-coil domain 2)
- CHMP1A (charged multivesicular body protein 1A)
- CHMP2A (charged multivesicular body protein 2A)
- CHMP2B (charged multivesicular body protein 2B)
- CHMP4A (charged multivesicular body protein 4A)
- CHMP5 (charged multivesicular body protein 5)
- CHMP6 (charged multivesicular body protein 6)
- ENTPD4 (ectonucleoside triphosphate diphosphohydrolase 4)
- JMY (junction mediating and regulatory protein, p53 cofactor)
- LAMP1 (lysosomal associated membrane protein 1)
- RAB2B (RAB2B, member RAS oncogene family)
- RAB30 (RAB30, member RAS oncogene family)
- RAB7A (RAB7A, member RAS oncogene family)
- SH3GLB1 (SH3 domain containing GRB2 like, endophilin B1)
- SNAP29 (synaptosome associated protein 29)
- STING1 (stimulator of interferon response cGAMP interactor 1)
- TEX264 (testis expressed 264, ER-phagy receptor)
- TM9SF1 (transmembrane 9 superfamily member 1)
- TMEM150B (transmembrane protein 150B)
- ULK1 (unc-51 like autophagy activating kinase 1)
- UVRAG (UV radiation resistance associated)
- WDFY3 (WD repeat and FYVE domain containing 3)
- WIPI1 (WD repeat domain, phosphoinositide interacting 1)
- WIPI2 (WD repeat domain, phosphoinositide interacting 2)

Genes annotated directly: is active in, IBA (5):
A0A4X1VC33, YKT6, GABARAPL2, ATG16L1, MAP1LC3C

Genes annotated directly: is active in, IBA | located in, IEA (4):
- TECPR1 (tectonin beta-propeller repeat containing 1)
- LAMP2 (lysosomal associated membrane protein 2)
- STX17 (syntaxin 17)
- RUBCNL (rubicon like autophagy enhancer)

Identifier: GO:0000421
Synonyms: autophagic vacuole membrane
Parent terms: is a vacuolar membrane; part of autophagosome
Child terms with annotated genes: amphisome membrane (6)
